Organism: Homo sapiens
Source: Harmonizome dataset Rummagene Transcription Factor Associations 2026
Set type: transcription factor
Association: gene-transcription factor associations from automated text-mining of biomedical literature
Measurement: association by text-mining

Genes (10):
ATM, PKLR, PGAM2, PGAM4, PGAM1, PKM, PGK2, PGK1, TPI1, GAPDH

Gene set: PMC5879948-97320630014068.nxml--TP53_TP53
Study: PMC5879948
